Organism: Homo sapiens
Source: Human Reference Atlas ASCT+B tables
Organ: lung

Gene markers (11):
CDH1, TSPAN1, FXYD3, KRT4, EPCAM, TP63, KRT19, NGFR, KRT5, NOTCH3, ELF3

Protein markers (2):
- KRT4 (keratin 4)
- TP63 (tumor protein p63)

Cell type: respiratory suprabasal cell, lung
Located in: lobar bronchial epithelium; segmental bronchial epithelium; subsegmental bronchial epithelium
